# MP_DECREASED_CIRCULATING_FOLLICLE_STIMULATING_HORMONE_LEVEL

Organism: Mus musculus
Source: MSigDB 2026.2.Mm, Mammalian Phenotype Ontology

less than expected blood concentration of the hormone that, in females, stimulates the graafian follicles of the ovary and assists in follicular maturation and the secretion of estradiol; in the male it stimulates the epithelium of the seminiferous tubules and is partly responsible for spermatogenesis

Members (29):
Tac2, Inha, Lep, Cdk4, Vip, Ar, Usp26, Acvr2a, Jund, Cga, Kiss1r, Foxn1, Amh, Gnrhr, Ggt1, Sod1, Lhcgr, Fshb, Gnrh1, Prop1, Nos1, Lin28a, Sirt1, Chd7, Nhlh2,
Tacr3, Npepps, Ntrk2, Six6

Exact source: MP:0002790
